# MP_ABNORMAL_LATERAL_SEMICIRCULAR_CANAL_MORPHOLOGY

Organism: Mus musculus
Source: MSigDB 2026.2.Mm, Mammalian Phenotype Ontology

any structural anomaly of the lateral long bony tube of the labyrinth that is involved in the sense of balance

Members (22):
Bmp4, Chd7, Dlx5, Eya1, Fgf10, Fign, Foxi1, Gbx2, Gli3, Hmx3, Igf1r, Lrig3, Ntn1, Otx1, Pou3f4, Rubie, Shh, Six1, Slc25a13, Tbx1, Tbx10, Zeb1

Exact source: MP:0000037
